Organism: Mus musculus
Source: CellMarker 2.0
Tissue: Bone
Condition: normal

Marker genes (7):
- Col4a1 (collagen, type IV, alpha 1): experiment (PMID 32640236)
- Itgb5 (integrin beta 5): experiment (PMID 32640236)
- Acta2 (actin alpha 2, smooth muscle, aorta): experiment (PMID 32640236)
- Lrig1 (leucine-rich repeats and immunoglobulin-like domains 1): experiment (PMID 32640236)
- Lgr5 (leucine rich repeat containing G protein coupled receptor 5): experiment (PMID 32640236)
- Postn (periostin, osteoblast specific factor): experiment (PMID 32640236)
- Fn1 (fibronectin 1): experiment (PMID 32640236)

Cell type: Myofibroblast, Bone
Cell Ontology: CL:0000186
Papers: Integrated Transcriptome and Network Analysis Reveals Spatiotemporal Dynamics of Calvarial Suturogenesis. Cell reports 2020 (PMID 32640236)
